Organism: Homo sapiens
Source: Harmonizome
Gene-disease associations sourced from curated repositories, GWAS catalogues, animal models and the scientific literature

Derealization: ATF7IP, CAPS, TRPV4
Caliectasis: KMT2A, POLR3A, SMC1A
C9 Deficiency: C9, TBX1
Actn3 Deficiency: ACTN2, ACTN3, BGLAP, CAPN3
Autotomy: APP, SSTR2
Codas Syndrome: AIFM1, CLPP, HSPA9, LONP1
Dmac: HLA-DMA, HLA-DMB, HLA-DRB1, RBM45
Dimelia: LMBR1, SALL4
C4 Deficiency: C4A, CFB, HLA-C, HLA-DRB5, PGM3
Capillaritis: AGTR1, CXCL10, RAPGEF5
Angiectasis: PDE5A
Cryptitis: CXCL8, GORASP1, RELA, SYT1, WNK1
Chylothorax, Congenital: ELK3, FOXC2, ITGA9, ITGB1, SST
Butyrylcholinesterase Deficiency: BCHE
Byssinosis: SERPINA1
Kuru: PRNP
Fibroelastosis: ACTB, MPO, PARN, PDPN, RTEL1, TERT
Diaminoaciduria: ARG1
Phosphaturic Mesenchymal Tumor: FGF1, FGF23, FGFR1, MCAT, MCPH1, SLC16A1
Plague, Septicemic: CCR5, MYD88, TLR7
Bowen'S Disease, Pagetoid: CDKN2A
Acrobrachycephaly: FGFR2
  An abnormality of head shape characterized by the presence of a short, wide head as well as a pointy or conical form of the top of the head owing to premature closure of the coronal and lambdoid sutures. (Human Phenotype Ontology, HP_0004487)
Elephantiasis: EDN1, GGTLC1, HGF, LOC102724197, TNFRSF1B
Bubonic Plague: CCR5, IL1A, IL1B
  A plague that results_in infection located_in lymph node producing a bubo, which is an inflamed, necrotic, and hemorrhagic lymphoid tissue. The infection has_symptom enlarged, tender lymph nodes, has_symptom fever, has_symptom chills and has_symptom prostration. (Human Disease Ontology, DOID_10773)
Rubeosis Iridis: COL18A1, LRG1, VEGFA
Buphthalmos: CYP1B1, LTBP2
  OMIM mapping confirmed by DO. [LS]. (Human Disease Ontology, DOID_11211)
Epididymo-Orchitis: MRC1
Cerebrocostomandibular Syndrome: COG1, SNRPB
Temple Syndrome: CDKN1C, DLK1, GH1, SMS, UROD, WDR20
Crisponi Syndrome: CLCF1, CNTFR, CRLF1, KLHL7, LIFR, RAD9A

Collection: DisGeNET Gene-Disease Associations
